Organism: Caenorhabditis elegans
Source: WormEnrichr library Coexpression Predicted GO Biological Process 2018
Set type: genes predicted for the term from their co-expression with genes already linked to it

Genes (200):
agef-1, ama-1, ani-1, apc-17, apr-1, arid-1, atg-9, atm-1, C01F1.6, cand-1, cbp-1, cdk-12, cdk-2, cdt-2, ced-3, cept-2, chc-1, clk-2, cmtr-1, cnt-1, cogc-1, copb-2, cpb-1, csk-1, cul-3,
cye-1, cyld-1, dagl-2, depd-5, dhc-1, dhhc-7, dhhc-8, dna-2, dog-1, ect-2, eel-1, egl-27, egl-45, ego-2, emb-5, fln-1, fzr-1, gap-3, gck-4, gei-17, gex-3, gfat-1, gla-3, gld-1, gld-2,
gld-4, glo-2, gpa-16, gpb-1, hcp-1, hcp-2, hcp-4, hecd-1, him-1, hpo-11, hrde-1, icp-1, ima-3, imb-3, ints-1, itsn-1, K12D12.5, kin-4, klp-19, laf-1, lat-1, lem-2, let-363, let-502, let-526,
let-711, let-765, lex-1, lin-13, lin-23, lin-36, lin-41, luc-7L3, M04F3.5, math-33, max-2, mcd-1, mel-11, mel-28, mep-1, met-2, mrck-1, mrp-7, msh-6, mut-7, mys-2, nfi-1, nhl-2, nmy-2, nos-1,
nos-3, npp-10, npp-14, npp-21, npp-3, npp-6, npp-7, npp-9, nprt-1, ntl-3, ntl-4, ntl-9, pab-1, pad-1, par-3, par-4, pcf-11, pifk-1A, pigw-1, plx-1, pmr-1, pole-1, prg-1, prp-8, psme-4,
pup-2, R06F6.8, rabx-5, rde-1, rde-12, rga-3, rga-4, rict-1, rin-1, rle-1, rnp-8, rod-1, rrf-3, sam-10, sax-7, scc-1, scc-2, scc-3, sec-16A.1, sec-31, sel-5, sel-8, sep-1, set-16, set-9,
sftb-1, skn-1, smc-4, smgl-2, snf-6, snrp-200, spk-1, spr-5, sqd-1, sqv-5, srgp-1, ssl-1, sumv-2, sur-2, sut-2, taf-6.2, tam-1, tat-3, tftc-1, tlk-1, top-2, top-3B, tpxl-1, trr-1, tsg-101,
uba-2, ubr-1, unc-11, unc-116, unc-34, unc-40, vab-1, vbh-1, vps-11, vps-15, vps-35, vps-50, wee-1.3, wip-1, wnk-1, wrn-1, wve-1, xpc-1, xpo-1, Y57A10A.31, Y59C2A.2, zfp-1, znfx-1, zyg-8, zyg-9

Gene list: regulation of mitotic spindle elongation (GO:0032888)
